Curated Gene Ontology annotations of one organism
Evidence codes: EXP inferred from experiment

extracellular region (cellular component, GO:0005576)
- P85103 (Snake venom metalloproteinase patagonfibrase): located in, EXP PMID:17306461

Organism: Philodryas patagoniensis
